# miR-205-5p (seed CCUUCAU)

Organism: Homo sapiens
Source: TargetScanHuman 8.0
Method: default predictions from seed matches in 3' UTRs; a lower score predicts stronger repression

Members: hsa-miR-205-5p UCCUUCAUUCCACCGGAGUCUG

Cumulative weighted context++ score -0.4 or lower (40):
- TASL (TLR adaptor interacting with endolysosomal SLC15A4)
- CDH11 (cadherin 11)
- CCNJ (cyclin J)
- ACSL1 (acyl-CoA synthetase long chain family member 1)
- CC2D2B (coiled-coil and C2 domain containing 2B)
- COXFA4 (cytochrome c oxidase associated subunit FA4)
- C11orf86 (chromosome 11 open reading frame 86)
- BICC1 (BicC family RNA binding protein 1)
- ARHGAP17 (Rho GTPase activating protein 17)
- RNF146 (ring finger protein 146)
- CFL2 (cofilin 2)
- NACC2 (NACC family member 2)
- YES1 (YES proto-oncogene 1, Src family tyrosine kinase)
- SLC35A1 (solute carrier family 35 member A1)
- GXYLT1 (glucoside xylosyltransferase 1)
- LRRK2 (leucine rich repeat kinase 2)
- EVA1C (eva-1 homolog C)
- CLTC (clathrin heavy chain)
- CHN1 (chimerin 1)
- SLC35B3 (solute carrier family 35 member B3)
- SEPTIN4 (septin 4)
- CALCRL (calcitonin receptor like receptor)
- HSD17B11 (hydroxysteroid 17-beta dehydrogenase 11)
- LRP1 (LDL receptor related protein 1)
- TGFA (transforming growth factor alpha)
- NEU1 (neuraminidase 1)
- HS3ST1 (heparan sulfate-glucosamine 3-sulfotransferase 1)
- TIMM17A (translocase of inner mitochondrial membrane 17A)
- CTPS2 (CTP synthase 2)
- TIMCC (TIM double twin CX3C motif chaperone)
- PET117 (PET117 cytochrome c oxidase chaperone)
- BTBD3 (BTB domain containing 3)
- TMEM144 (transmembrane protein 144)
- CLDN11 (claudin 11)
- ABI2 (abl interactor 2)
- DSC2 (desmocollin 2)
- SORBS1 (sorbin and SH3 domain containing 1)
- BMPER (BMP binding endothelial regulator)
- TNFAIP8 (TNF alpha induced protein 8)
- TP53BP2 (tumor protein p53 binding protein 2)

Score from -0.4 to -0.2 (142):
AAK1, ABCD2, ABHD10, ABHD17B, ADAMTS9, AL626787.1, AP1AR, ARRB2, B3GNT5, B4GALT5, B4GALT6, C3orf80, CALCOCO1, CALU, CASD1, CBX1, CDC20B, CDK14, CDK19, CLK3, CMTM4, CNIH1, CRACR2B, CREB1, CREBRF,
DAW1, DCDC2, DDX5, DLG2, DNAJA1, DSC1, EEF1AKMT3, ELK3, ENC1, EPB41, EPB41L4B, ERRFI1, ESRRG, EZR, FBXO24, FGF14, FOXF1, FRK, GATA3, GCC2, GEMIN6, GINS1, GLRB, GOLM2, GPR135,
GRAMD1C, HELLS, HSPA13, IL6ST, INPPL1, JADE3, KLF12, KRABD2, LAMC1, LHFPL2, LPAR1, LPCAT1, LYN, MAGI1, MARCKS, MDM4, MFNG, MICU3, MMD, MORN4, MSI2, MSL2, NAA11, NAA25, NALF1,
NECAP1, NKAPD1, NKD1, NKX2-3, NSF, NTNG1, ONECUT1, OSER1, P2RY1, PCDH20, PCNX1, PDE3B, PGAP3, PHB1, PHC2, PHYHIPL, PI16, PICALM, PLET1, PNN, PPP1R15B, PRKCE, PSMA4, PSTK, PTP4A1,
PTPRJ, PTPRM, RAP2B, RBM47, RBMS1, RGPD6, ROCK2, RP11-17M16.1, RTN3, SATB2, SBF2, SELENOT, SGMS1, SH3BGRL3, SH3GL3, SIAH1, SIRAL1, SLC19A2, SLC71A2, SMAD4, SRSF10, TAOK1, TBX18, TENT4B, TM9SF2,
TRAK2, TSHZ3, TTC19, TTLL7, UBE2N, UBE2NL, USP13, VASN, VEGFA, VPS13B, WWC1, ZBTB38, ZEB1, ZEB2, ZFYVE16, ZNF536, ZNF638

Score weaker than -0.2, or not scored (410):
AC010336.1, AC012215.1, AC104841.2, ACBD5, ACTB, ADGRL3, AEBP2, AFF3, AFF4, AGO1, AL031666.2, ALX4, AMOT, ANGPT2, ANK2, ANKRD50, ANKRD53, ANO10, AP1G1, APBB2, ARFGEF1, ARHGAP19-SLIT1, ARHGAP24, ARID1A, ARMC8,
ATP7A, AXIN2, BAMBI, BBOF1, BCAS3, BCL6, BEAN1, BEND4, BMF, BROX, C15orf61, C4orf36, CADM1, CALM1, CAND1, CCDC149, CCDC43, CCDC85C, CCDC93, CCNT1, CDC27, CDC42BPB, CDH19, CDH7, CENPF,
CENPO, CEP128, CHIC1, CLCN6, CNNM1, CNP, COMMD10, COX4I1, CPEB2, CRMP1, CSF1, CSNK1A1, CSNK2A1, CSPP1, CTH, CTNNA1, CUX2, DBF4, DCHS1, DDX11, DDX52, DDX6, DGCR2, DGCR8, DHCR24,
DLEU1, DMXL1, DNAAF9, DNM3, DOCK3, DOK4, DUSP7, E2F1, EFCAB2-AS1, EIF4E, ELAVL4, ELF1, EMP2, ENPP4, ENTPD1, EPB41L1, EPS15, ERBB3, ERBB4, EREG, ERMP1, ERP29, ESS2, ETF1, ETNK1,
EVA1A, EVX1, EXOC8, FAM120A, FAM168A, FAM216B, FBXO22, FNBP1L, FSD1L, FZD3, GBA1, GDPD5, GGCX, GJC1, GLIS3, GMFB, GPAT4, GPATCH2L, GPR61, GPX3, GRAMD2A, GTF3C2, H2AJ, HCN1, HERC3,
HIF1AN, HIPK3, HMGB1, HMX3, HNRNPH3, HNRNPK, HNRNPR, HOOK3, HOXC12, HOXD13, HOXD9, IKZF4, IL1RAPL1, IMMT, INHBA, INSR, IPO7, IRF1, IRF2BPL, ITGA5, ITGB3BP, IVNS1ABP, JADE1, JPH4, KAT7,
KAZN, KCNB1, KCND3, KCNMB4, KHNYN, KIF1B, KIF26B, KLF3, KLF7, KLHL15, KMT2A, KNTC1, KPNA1, LANCL3, LBH, LCOR, LDB3, LDLRAD3, LIAT1, LIMS2, LIN9, LRATD2, LRP4, LRP6, LSAMP,
LUC7L3, LYPD6, LYSMD3, MAGI2, MAGI3, MAP3K9, MAPK3, MECP2, MED1, MED13L, MELK, MGA, MGAT4A, MGRN1, MICAL2, MID1IP1, MIDEAS, MIER3, MIGA2, MINDY2, MMAB, MOSMO, MPPED1, MPRIP, MTCL3,
MTF1, MTFR1L, MTMR4, MTRF1L, MXD1, MXI1, MYLK4, MYO5B, NAA35, NALF2, NCOA1, NDNF, NEK6, NFAT5, NFIA, NFIB, NFIX, NHSL2, NKAP, NOTCH2, NPEPPS, NR6A1, NRCAM, NSFL1C, NSUN5,
NUDT18, NUP35, NUTF2, OAF, PAFAH1B1, PAPLN, PAQR5, PARD6B, PAX9, PDE7A, PDS5A, PFKFB3, PHLDA3, PIAS2, PIGV, PJA2, PLCB1, PLCL1, POTEG, POTEI, POTEM, POU2F1, PPM1H, PPP1R1C, PPP1R3A,
PPP1R8, PPP3R1, PRDM16, PREPL, PRKCA, PRMT6, PROX1, PSD3, PSME3, PTCHD1, PTEN, PTK7, PTPRD, PTPRG, PURG, QKI, QTMAN, RAB11FIP1, RAB14, RAB9B, RAN, RANBP2, RARA, RBFOX3, RBM12,
RBM8A, RBMS2, RBPMS2, RGPD4, RGS18, RLIG1, RNF157, RNF207, RNF213, RNF4, RORA, RP11-210M15.2, RPS6KA3, RTTN, RUNX1, RUNX2, S1PR1, SAE1, SALL4, SCD5, SCMH1, SECISBP2L, SEH1L, SEMA4C, SEMA7A,
SEPTIN11, SEPTIN3, SEPTIN5, SERTAD2, SHROOM3, SIK2, SIPA1L1, SLC16A13, SLC24A2, SLC26A2, SLC30A7, SLC4A4, SLC5A3, SLC8A1, SLK, SMAD1, SMARCD1, SMIM14, SNU13, SNX24, SNX27, SP4, SP6, SPATA13, SPG11,
SPOPL, SPRY1, SRGAP1, SS18, STIM2, STK3, STON2, STRBP, STRN, STS, SUGT1, SULF1, SUSD1, SVIP, SYNJ2BP, SYPL2, TACO1, TAPT1, TASOR, TBC1D13, TBCEL, TBX3, TCEA2, TEAD1, TET1,
TFDP2, TFE3, THBS1, TIAL1, TLCD5, TLK1, TM9SF3, TMEM236, TMEM260, TNPO1, TNRC6B, TNRC6C, TOB2, TOGARAM2, TOR1AIP2, TP53INP1, TPP2, TRAM2, TRPS1, TSC22D1, TSHR, TTI1, TUBB6, TXNRD1, UBE2E3,
UBE2G1, UBFD1, UBIAD1, UBQLN2, UBR1, UNC5D, USP38, VCF2, VPS52, VTI1B, VWA7, WDTC1, WNK2, WWC2, WWC3, XIRP1, XIRP2, XPO4, XPR1, XRN1, XRRA1, XYLT1, YAP1, ZBTB20, ZCCHC14,
ZDHHC9, ZHX3, ZNF148, ZNF436, ZNF518B, ZNF597, ZNF609, ZNF652, ZNF800, ZSWIM4
